GO term: cupric ion binding
Species: Saccharomyces cerevisiae S288C
Database: Gene Ontology annotations
Description: Binding to a cupric ion, copper(2+).
Identifier: GO:1903135
Synonyms: copper(2+)binding; Cu(2+) binding; Cu(II) binding
Parent terms: is a copper ion binding
Aspect: molecular function
Evidence codes: IDA direct assay

Genes annotated directly (3):
- MF(ALPHA)2 (Mf(Alpha)2p): enables, IDA PMID:27476515
- MF(ALPHA)1 (Mf(Alpha)1p): enables, IDA PMID:27476515
- YPK9 (putative acid anhydride hydrolase): enables, IDA PMID:23202360
